# SSH3

Organism: Homo sapiens
Source: Enrichr library BioPlex 2017
Set type: proteins that physically interact with the named protein or belong to its complex
Resource: http://bioplex.hms.harvard.edu/

Genes (11):
- ANGEL1 (angel homolog 1)
- FMC1 (formation of mitochondrial complex V assembly factor 1)
- HERC1 (HECT and RLD domain containing E3 ubiquitin protein ligase family member 1)
- HSPA8 (heat shock protein family A (Hsp70) member 8)
- JMJD4 (jumonji domain containing 4)
- KDM5C (lysine demethylase 5C)
- KIAA0232 (KIAA0232)
- MKS1 (MKS transition zone complex subunit 1)
- POLA2 (DNA polymerase alpha 2, accessory subunit)
- PSME3 (proteasome activator subunit 3)
- YBEY (ybeY metalloendoribonuclease)
